# liver lobule

Organism: Mus musculus
Source: Alliance of Genome Resources curated wild-type expression
Aspect: anatomical structure

Genes expressed here (5):
- Adam11 (a disintegrin and metallopeptidase domain 11): (TS28, RNA in situ) PMID:12088751
- Adh1 (alcohol dehydrogenase 1 (class I)): (TS28, RNA in situ) PMID:8892527
- Aqp8 (aquaporin 8): (TS28, immunohistochemistry) PMID:14512882
- Dpp4 (dipeptidylpeptidase 4): (TS27, immunohistochemistry) PMID:22497843
- Nfil3 (nuclear factor, interleukin 3, regulated): (TS28, knock-in reporter) PMID:19995955

Further genes annotated to more specific terms (36):
- Adgre1 (adhesion G protein-coupled receptor E1)
- Aff1 (AF4/FMR2 family, member 1)
- Angpt2 (angiopoietin 2)
- Bcar1 (breast cancer anti-estrogen resistance 1)
- Cd34 (CD34 antigen)
- Clec4f (C-type lectin domain family 4, member f)
- Cxcl12 (C-X-C motif chemokine ligand 12)
- Des (desmin)
- Foxf1 (forkhead box F1)
- Gata4 (GATA binding protein 4)
- Hmgb1 (high mobility group box 1)
- Hspg2 (perlecan (heparan sulfate proteoglycan 2))
- Igdcc4 (immunoglobulin superfamily, DCC subclass, member 4)
- Itga9 (integrin alpha 9)
- Kit (Kit proto-oncogene receptor tyrosine kinase)
- Lgals9 (lectin, galactose binding, soluble 9)
- Limk2 (LIM domain kinase 2)
- Lipa (lipase A, lysosomal acid type)
- Lmbr1l (limb region 1 like)
- Lrp10 (low-density lipoprotein receptor-related protein 10)
- Ly76 (lymphocyte antigen 76)
- Lyve1 (lymphatic vessel endothelial hyaluronan receptor 1)
- Lyz2 (lysozyme 2)
- Mrc1 (mannose receptor, C type 1)
- Nid1 (nidogen 1)
- Nid2 (nidogen 2)
- Nrn1 (neuritin 1)
- Pbx1 (pre B cell leukemia homeobox 1)
- Plod3 (procollagen-lysine, 2-oxoglutarate 5-dioxygenase 3)
- Prkcz (protein kinase C, zeta)
- Rbp1 (retinol binding protein 1, cellular)
- Sco1 (SCO1 cytochrome c oxidase assembly protein)
- Srf (serum response factor)
- Stab2 (stabilin 2)
- Svep1 (sushi, von Willebrand factor type A, EGF and pentraxin domain containing 1)
- Tcf19 (transcription factor 19)

Identifier: EMAPA:35499
Parent terms: part of liver parenchyma
Child terms with annotated genes: liver sinusoid (35); liver acinus (1); bile canaliculus (1)
